ZNF705F
Homo sapiens, Enrichr library Enrichr Submissions TF-Gene Coocurrence

Set type: genes that most often occur with a transcription factor in gene lists submitted by users
Resource: http://amp.pharm.mssm.edu/Enrichr

Genes (299):
PRKD2, USP6NL, CWC22, DENND5A, AHDC1, CLIP1, TTBK2, ZNF20, ARMC9, WDR62, BAZ2A, ANKLE2, ELFN1, NUP35, CNN3, UCKL1, ZFP14, ECT2, BUB1, ZNF30, ABCD3, NFATC4, CHD4, PLCH1, RPRD2,
PIK3CA, RIF1, ZC3HC1, ZBTB43, STK33, KIF1B, SEMA6D, NUP214, ZNF850, RSRC2, ZNF852, ARHGAP21, RBM33, LCOR, POLI, STAT3, NUP210, DNAJB6, NHERF1, CLSPN, STAU2, MAP7D1, RPA1, CDS2, FUBP1,
SALL3, ZFP1, ZNF14, PPIG, TARM1, ABHD15, ZNF507, FMNL2, CKAP5, ZNF543, BRPF1, ZNF629, ZNF354A, PHC2, SHROOM3, CISD2, BRCA2, NAP1L4, RCSD1, ZFP28, RRBP1, VANGL2, LRRN1, ZNF285, GCN1,
USP39, ZNF777, ZNF546, DENND5B, ACTB, CDCA3, AGPS, ZNF709, NKD2, TBX2, ZNF716, SNX27, ZNF669, WWTR1, MPDZ, SSBP3, HNRNPF, ZNF263, ZNF670, ZNF717, KIF21B, KIAA0930, CTDSPL2, PREX1, GPSM2,
AHCTF1, OIP5, ZNF705A, GTF3C3, FBRSL1, DHX16, ZNF620, XRCC5, BAZ2B, ZNF527, IRAG1, AGAP1, HDGF, MCM3, SLC38A1, BCCIP, DBF4, SOX13, STIM2, HTT, PLEKHO1, ATG16L1, AGBL5, RPP38, ZNF587B,
NCOR2, SNAPIN, ZNF814, SLC43A2, TPD52L2, ZNF563, LRRC41, GTF3C4, PRR12, ZEB2, ZNF112, VIM, ZNF730, ZNF267, ZNF799, ZZZ3, ZKSCAN1, GLUL, NES, PPP1R9A, PTPRZ1, ZBTB10, ARHGEF16, NFIA, ANKRD26,
RALGPS2, CROCC, ACO1, REPIN1, ZNF573, MAGI1, RASSF2, ZNF571, ZNF782, CCNT2, ZNF25, SYNPO2, FZR1, CTNNA2, MOB1B, KIF24, ZNF136, ZNF627, REST, ZNF891, EPS15, CELF1, RPL32, PODXL2, KDM5A,
ANAPC4, MEPCE, RPS6KA1, ZNF780B, ARPC4, SH2D3C, ZNF607, CHD7, GORASP2, DSN1, ZNF609, PHLPP1, ADCY7, RBM12, ZNF638, SRGAP3, ZNF3, NCAPG, CASP8AP2, ASF1A, ZNF385A, ZNF823, SET, TRIM2, ADD1,
RPS6, HCN3, HNRNPA3, NSD2, PRRX2, C2CD3, ZNF285CP, PARD3B, YTHDF2, ZNF331, EZH2, TCEA1, CALD1, TSLIG3B, NUCKS1, SP9, MGA, ZNF208, ALDH8A1, TAF6, MYBL2, ZNF684, KNL1, SEC22B, OSBPL9,
CSPP1, BRSK2, CHMP5, SH2B2, ANKRD17, PSIP1, CENPF, ZNF487, ZNF470, ZNF266, PLK4, ZFP69, ZNF561, ADNP, TJP1, ZNF555, ZNF436, ARFGAP1, BCLAF1, LRSAM1, OPTN, ZNF540, NSUN5, WIPF3, TRIM24,
KDM2B, ZRANB2, ZMYM4, PALM2AKAP2, RAPH1, SH3BP4, DNM1L, MCM2, ZNF8, RASSF4, ZNF69, ZC3H18, TACC2, CBX3, ZNF791, ZNF318, SACK1D, PLIN3, KDM1A, ZKSCAN7, GOLGA3, RASGRP2, DAB2IP, CEP170, TSHZ3,
MOB1A, ZNF568, LIN9, USF1, ZFP69B, EXOSC9, RPL31, RADIL, DNMT3B, CTNND1, SRRM1, ID4, ZNF700, DST, FLNB, ZMYND8, TOR1AIP1, PPP3CA, KLC2, SLC6A6, PTCD3, PIGU, ZSCAN29, GTF3A
